Organism: Drosophila melanogaster
Source: FlyBase phenotype annotations (phenotypic class, or the anatomical structure affected)

Genes whose perturbation gives this phenotype (1):
- klu (klumpfuss): klu<212lR51C> PMID:9192868

Phenotype: larval RP2 motor neuron of abdominal 3 neuromere
Larval RP2 motor neuron with its soma in the abdominal 3 neuromere. It forms type Is synapses to a muscle cell of abdominal 3 dorsal oblique muscle 4 and a muscle cell of abdominal 3 lateral longitudinal muscle 1 and a muscle cell of abdominal 3 dorsal oblique muscle 2 and a muscle cell of abdominal 3 dorsal acute muscle 1 and a muscle cell of abdominal 3 dorsal oblique muscle 5 and a muscle cell of abdominal 3 dorsal transverse muscle 1 and a muscle cell of abdominal 3 dorsal acute muscle 2 and a muscle cell of abdominal 3 dorsal oblique muscle 1 and a muscle cell of abdominal 3 dorsal acute muscle 3.
Identifier: FBbt:00002210
Synonyms: A3 MNISN-Is; A3 RP2 MN; abdominal 3 dorsal motor neuron; abdominal 3 MNISN-Is; abdominal 3 RP2 MN; abdominal 3 RP2 neuron
Parent terms: is a larval abdominal 3 neuron; is a larval A1-7-innervating RP2 motor neuron
